Gene set: positive regulation of cell motility (GO:2000147)
Species: Caenorhabditis elegans
Database: WormEnrichr library GO Biological Process AutoRIF
Set type: genes linked to the term through PubMed papers that mention both

Genes (9):
blmp-1 daf-12 dre-1 egl-17 lin-29 sem-4 snet-1 unc-5 unc-53
